Organism: Homo sapiens
Source: ChEA3, Enrichr query co-occurrence library
Content: the 300 genes that most often appear with the factor in gene lists submitted for enrichment analysis

Co-occurring genes (297):
NCOA3, LRIG1, PXDN, HOOK2, BHLHE40, CTDSP2, CELSR1, HHAT, EGR1, SOX4, AURKB, TGIF1, ARID1A, ZMYND8, PDPK1, MYC, TCF7L1, RARA, FLNB, JUN, UBTF, HOOK1, FANCA, GATD3, CCND1,
ID3, PKN1, SMAD3, POLR1B, TRAF3, MARCKSL1, DNMT3A, NCOR2, DDIT4, DDR2, FGFR1, ZFP36L1, NFIB, CHD6, DNPEP, NOTCH1, ITM2C, CHEK2, FOS, IGF1R, ID1, NFIA, VEGFA, KAT6B, PTP4A3,
CEBPB, TSC22D1, CHD7, HMGA1, IRS2, PIGU, TLE3, ZFP36L2, TCF7L2, BPTF, CITED2, TXNIP, POLR1G, TMPO, GSE1, KLF6, DUSP6, SMIM29, CIRBP, EFNA2, MAZ, IRF2BP2, DUSP12, JADE2, TRIM8,
BCL11A, RHOB, ID2, SREBF1, PTCH1, FOXP1, CXXC5, FASN, ZMIZ1, RCC2, ZFHX3, JUP, LMNB1, CDKN1A, ARID5B, ETV5, SMAD7, TFAP4, CUX1, FOXO3, AHNAK, ADNP, FOXO1, DDR1, MAP4K4,
IRS1, EPRS1, MLF2, ARID1B, BTG2, HNRNPU, SOCS3, RUNX1, GDF15, MRTFA, SGK1, SOCS2, PLEC, TNRC18, PHLDA1, MXI1, GNPDA1, JUNB, DPYSL2, BRD2, BACH2, RREB1, STAT3, PFKFB3, GTF2I,
MYB, PIK3IP1, PBX1, KDM5B, HEXIM1, BCL2L11, KLF4, B3GNT2, SALL2, TRIM28, CEBPA, ETS2, MTSS1, IRF1, SLC2A1, IGFBP4, BCL2, FYN, FADS1, MEF2D, JARID2, JUND, CDK6, PITRM1, MSH6,
BCL3, TUBB2A, GADD45B, KHSRP, ENC1, LDB2, SLC38A1, MRPS12, LIMK2, MSI2, PIK3R1, TRAF4, FZD7, RARG, TLE1, TRIB1, PITPNC1, NR2F2, PTMA, RERE, KDM2B, CHD3, NSD1, NFKB1, MELTF,
DNMT1, RRM2, PRNP, MCM7, MIDN, MYH9, BCL2L1, SRC, IVNS1ABP, SFPQ, NFIX, ARID2, BCL7A, COLEC11, TCF12, TNS1, TGIF2, DDOST, ETS1, RNASE12, CKB, SRCAP, PTBP1, ITPKB, NUP210,
SMAD6, RXRA, BTG1, XBP1P1, FZD9, BCOR, SATB1, GLUL, MNT, PARP1, SEMA4C, MEX3A, BRCA1, THRA, BCL6, LFNG, ACTB, SLC7A5, SMARCA4, FKBP5, LMNA, SLC29A1, SSBP3, DUSP4, ANP32A,
DBN1, RCOR2, PRKCSH, MYCN, TRIB2, LONP1, CPT1A, KDM6B, CADM1, ILF3, CDC42EP4, FSCN1, TPM1, TOP2A, SMARCC1, CBX2, ST6GAL1, AHDC1, HIVEP2, NFATC1, FGFR2, ZFP36, PHGDH, KLF13, NUMA1,
ETV4, TOB2, KLF9, STAT1, SOX12, ARHGEF2, CDKN1B, CHD4, PLK1, LEF1, PDE4B, IER2, PTPRS, THBS1, ZC3H4, CD44, GNAS, JADE1, HDAC7, CBX4, ATF3, STMN1, FOSL2, MEPCE, NAV2,
TOB1, CBX5, PTPRF, KLF3, CTBP2, GC, NRP1, TNS3, MLLT6, SP1, TJP2, DHX8, GADD45A, MKI67, PPRC1, JAG1, VIM, SULF2, VGLL4, PGAP3, DIDO1, HMGB2

Transcription factor: PATZ1 (POZ/BTB and AT hook containing zinc finger 1)
